meiotic nuclear division
Gallus gallus, Gene Ontology annotations

One of the two nuclear divisions that occur as part of the meiotic cell cycle.

Identifier: GO:0140013
Synonyms: meiosis
Parent terms: is a nuclear division; is a meiotic cell cycle process
Child terms with annotated genes: meiosis I (62); male meiotic nuclear division (15); female meiotic nuclear division (17); meiotic chromosome segregation (42); meiotic spindle midzone assembly (2)
Aspect: biological process
Evidence codes: IEA electronic annotation

Genes annotated directly (1):
- RAB24 (RAB24, member RAS oncogene family): involved in, IEA

Further genes annotated to more specific terms (85):
- TESMIN (testis expressed metallothionein like protein)
- ATM (ATM serine/threonine kinase)
- MEI1 (meiotic double-stranded break formation protein 1)
- TERB1 (telomere repeat binding bouquet formation protein 1)
- C1orf146 (C1orf146 homolog)
- MEIOC (meiosis specific with coiled-coil domain)
- RAD51D (RAD51 paralog D)
- CNTD1 (cyclin N-terminal domain containing 1)
- PTTG2 (pituitary tumor-transforming 2)
- SGO2 (shugoshin 2)
- TOP2B (topoisomerase (DNA) II beta)
- SGO1 (shugoshin 1)
- WEE2 (WEE2 oocyte meiosis inhibiting kinase)
- RNF212 (ring finger protein 212)
- MAJIN (membrane anchored junction protein)
- HORMAD2 (HORMA domain containing 2)
- NAIF1 (nuclear apoptosis inducing factor 1)
- SYCE2 (synaptonemal complex central element protein 2)
- ORC4 (origin recognition complex subunit 4)
- BRCA2 (BRCA2, DNA repair associated)
- M1AP (meiosis 1 associated protein)
- SYCP1 (synaptonemal complex protein 1)
- SPO11 (SPO11, initiator of meiotic double stranded breaks)
- NDC80 (NDC80, kinetochore complex component)
- SKA3 (spindle and kinetochore associated complex subunit 3)
- SUN1 (Sad1 and UNC84 domain containing 1)
- SNRNP200 (small nuclear ribonucleoprotein U5 subunit 200)
- RMI1 (RecQ mediated genome instability 1)
- SMC4 (structural maintenance of chromosomes 4)
- A0A8V0ZMC9
- CENPS (centromere protein S)
- PSMC3IP (PSMC3 interacting protein)
- TDRD9 (tudor domain containing 9)
- DMC1 (DNA meiotic recombinase 1)
- SPIRE2 (spire-type actin nucleation factor 2)
- CENPX (centromere protein X)
- MEI4 (meiotic double-stranded break formation protein 4)
- FBXO47 (F-box protein 47)
- RAD54B (RAD54 homolog B (S. cerevisiae))
- ESPL1 (extra spindle pole bodies like 1, separase)
- SYCE3 (synaptonemal complex central element protein 3)
- RAD54L (RAD54-like (S. cerevisiae))
- EME1 (essential meiotic structure-specific endonuclease 1)
- INCENP (inner centromere protein)
- ASZ1 (ankyrin repeat, SAM and basic leucine zipper domain containing 1)
- FANCD2 (Fanconi anemia complementation group D2)
- ERCC4 (ERCC excision repair 4, endonuclease catalytic subunit)
- CCDC36 (coiled-coil domain containing 36)
- FANCM (Fanconi anemia complementation group M)
- A0A8V1A9M9
- HSF5 (heat shock transcription factor 5)
- BRIP1 (BRCA1 interacting protein C-terminal helicase 1)
- RAD51 (RAD51 recombinase)
- SPIRE1L (spire-type actin nucleation factor 1-like)
- HORMAD1 (HORMA domain containing 1)
- RBM46 (RNA binding motif protein 46)
- SPIRE1 (spire type actin nucleation factor 1)
- LOC769510 (uncharacterized LOC769510)
- MEIKIN (meiotic kinetochore factor)
- A0A8V0XNL9
- HSF2BP (heat shock transcription factor 2 binding protein)
- TEX11 (testis expressed 11)
- SGF29 (SAGA complex associated factor 29)
- A0A8V0Z9W4
- SLX4 (SLX4 structure-specific endonuclease subunit homolog)
- FIGNL1 (fidgetin like 1)
- NUF2 (NUF2, NDC80 kinetochore complex component)
- LOC424111 (uncharacterized LOC424111)
- WASHC5 (WASH complex subunit 5)
- TEX14 (testis expressed 14, intercellular bridge forming factor)
- GOLGA2 (golgin A2)
- TRIP13 (thyroid hormone receptor interactor 13)
- DDB1 (damage specific DNA binding protein 1)
- MAEL (maelstrom spermatogenic transposon silencer)
- TOP2A (topoisomerase (DNA) II alpha)
- RAD51C (RAD51 paralog C)
- SHOC1 (shortage in chiasmata 1)
- PTEN (phosphatase and tensin homolog)
- FIRRM (FIGNL1 interacting regulator of recombination and mitosis)
- INCENPL (inner centromere protein antigens 135/155kDa-like)
- A0A8V0XL70
- DCAF13 (DDB1 and CUL4 associated factor 13)
- MND1 (meiotic nuclear divisions 1)
- EME2 (essential meiotic structure-specific endonuclease subunit 2)
- SPATA22 (spermatogenesis associated 22)
